Organism: Mus musculus
Source: ChIP-Atlas target genes
Method: ChIP-seq peaks within 1 kb of the transcription start site, averaged over public experiments; at most 1,000 genes are listed

Genes ranked by mean peak score (999):
Snrpc, Nol11, Blmh, Zfp963, Bcl2l11, Kctd11, Aldh9a1, Tmem175, Gak, Fdps, Plekhh3, Gm14325, Pla2g6, Cdc42ep3, Pepd, Armc5, Zfp696, Eif3d, Tex19.1, Tmem37, Rtel1, 2300009A05Rik, Cpxm1, Slc7a9, Ufl1,
Slc16a6, Arsg, Pf4, Bbln, Mtpap, Fmn1, Ddx17, Sec61b, Alg2, Gstm4, Psmc5, Ftsj3, Gstp1, Srxn1, Cox16, Katnal1, Napa, Slc39a10, Vps29, Rad9b, Xpot, Rad23a, Ptk2, Oxr1, Acss2,
Gpr137, Bad, Ppig, Wdr62, Gpr25, Nop2, Loxl3, Dok1, Zfpl1, Cdca5, Nt5dc2, Dner, Nkrf, Clk1, Sfi1, Zbtb5, Phf5a, Aco2, Setbp1, Sesn3, Lrrfip1, Hnrnpa2b1, Cbx3, Rab40c, Nupr1,
Ptges3, Tnfrsf10b, Preb, Adnp2, Syt2, Exoc4, Smarcc1, Lamtor4, Mki67, Rcan1, Slc24a3, Aip, Aldh18a1, Flot1, Ddx5, Cep95, Mrpl24, Ncf2, Bcar1, Ap1m1, Zbtb6, Ptcd3, Polr1a, Eloc, Nrep,
Prdx1, Arl14, Ftl1, Zfp566, Agrp, Evi5, Slc26a11, Sgsh, Ksr1, Slc3a2, Pikfyve, Idh1, Dazap2, Dazap1, Slc39a13, Secisbp2, Rasal1, Slc38a7, Cdk19, Pcyox1l, Gclm, Abcf3, Rb1cc1, Alkbh5, Rreb1,
Mafg, Haspin, Susd2, Plekhg2, Tube1, Fam229b, Echs1, Ube2e3, Numbl, Txnrd1, Grhl3, Mrc1, Xpo7, Mapk8ip2, Samd11, Me1, Cdc42bpb, Akirin2, Dnaja1, Chlsn, Zfand6, Dagla, Smo, Znhit3, Strbp,
Cltc, Nsf, Tbc1d16, Ccdc40, Palm, Pxmp4, Gnao1, Trim11, Npas4, Timm10, Pgrmc2, Trim12c, Tada2a, Tmem256, Nlgn2, Zcwpw1, Mepce, Bin1, Slc25a25, Ryk, Ago3, Metrnl, Coro7, Rhbdd3, Ewsr1,
Mmp9, Tomm20, Rhobtb1, Fos, A930033H14Rik, Kcnrg, Or13p3, Gm33989, Brd2, Lrrk1, Kifc1, Tubb5, Lgr4, Lratd1, Gm13285, Top1mt, Tcte3, Dynlt2a2, Dynlt2a3, Ptpn3, Psmc2, Zfp1009, Gm14288, Calm3, Sumo2,
Ei24, Snx3, Timm13, Clpx, Lrrc8b, Blcap, Zfp267, Snd1, Ermardl1, Unkl, Rubcn, Dnai4, Mier1, Dbf4, Gm13287, Ky, Gdpd1, Zfand5, Zc3h11a, Zbed6, Gm14326, Gm13290, Gm13289, Lsp1, Adrm1,
Mtss1, Fbxl3, Flvcr1, Fbxo5, Cbl, Aff1, Twf2, Hagh, Fahd1, Mrpl45, Dock9, Lyplal1, Plec, Nudt3, Csnk1g3, Pnpla8, Fbxo7, Mrnip, Sumo3, Obsl1, Inha, Ifi204, Yju2b, Gm13288, Ermard,
Ubxn2a, Rptor, Tef, Ptov1, Sec24d, Kbtbd7, Shisal1, Zfp94, Grb10, Ddx3x, Slk, Sirt6, Ankrd24, Sox8, Copb2, Eva1b, H3c13, H2bc18, Or5af2, Hecw2, Ints3, Hspe1, Hspd1, Rsrp1, Anks6,
Idh2, Oasl1, Cry1, Clk3, Zfp418, Gm4724, Gm2026, Gm2007, Gm14434, Gm14430, Gm14308, Slc25a51, Rai1, Phf21b, Zfp799, Cd164, Tead1, Pbk, Opa3, Aftph, Tpt1, Mrpl1, Ceacam5, Senp3, Pex14,
Gm13272, Leng8, Acin1, Blvra, Hacd4, Ghitm, Gm13276, Rnf139, Ube2e2, Kdm7a, Ltbp4, Epc2, Npepps, Dip2c, Cfap45, Tmem106a, Tm7sf3, Lgals12, Papola, Mllt11, Cdc42se1, Zfp324, Psat1, Fam107b, Psmd1,
Gm13283, Atpaf1, Mrpl17, Tmem102, Cox7a1, Parp16, Ikbip, Apaf1, Zfp143, Septin7, Gm13275, Tex2, Tex14, Zfp870, Smug1, Aars1, Otud6b, Map1lc3b, Slc25a42, Rtn4rl2, Rnf130, Chst12, Tet2, Magi2, Kctd12,
Wdr41, Kcnc3, Wdfy3, Tex26, Snx32, Asmt, Cc2d1b, Zfp790, Snx13, Gls2, Smim7, Atxn7l3, Mxra8, H13, Ugcg, Tmem209, Ssmem1, Otulinl, Igf1r, Clp1, Eps8, Prkca, Zdhhc24, Dhrs7, Actn3,
Nolc1, Atf6, Dennd6a, Pard6b, Mfsd6l, Cwc25, Ifnz, Ccdc174, Mbd3, Zfp113, Gon4l, Pgpep1, Nqo1, Fgd4, Zfp970, Zfp119a, Rangap1, Gm14410, Dicer1, Slc35f2, Tpd52l2, Hdlbp, Gtpbp1, Asl, Lrp8,
Gabarap, Ahcyl2, Agfg1, Kmt5a, Homer1, Gm6710, Gm14391, Per2, Abca5, L1td1, Ascc3, Sfxn1, Nr1d1, Sack1h, Rplp2, Chd7, Ccdc88a, Hsf4, Wdr45b, Lca5l, Smurf1, Plscr3, Irf2bp1, Txlng, Snx10,
Rtn3, Dmxl2, Ankle1, Igf1, Parp1, Supt4a, Ptprg, Zfp513, BC024063, Cabp1, Ermardl2, Ptdss1, Mterf3, Steep1, Dst, Bend6, Eif4e, Wwp1, Epdr1, Tsen34, Mboat7, Elk1, Selenop, Tmem9, Trmt1l,
Swt1, Nanp, Nuf2, S100a10, Gga2, Pip4p1, Txn1, Ube3d, Sema4d, Psap, Pex7, Pcdh12, Dcp1a, Sh3tc1, Chuk, Anxa7, Slc25a12, Ap1g1, Zfp959, Ptar1, Rock2, Sgo1, Cdsn, Cited2, Shfl,
Gaa, Zfp112, Lacc1, Eif4g2, Ccdc122, Mad1l1, Ldhb, Gpn3, Fam216a, Gm14305, Eif4ebp1, Usf2, Zfp781b, Uchl5, Ro60, Rasgrp3, Gm32856, Gm3055, Fn1, C87436, Dpm3, Grin2d, Tmem87b, Zfp119b, Pfkl,
Gm3667, Zfp971, Pld2, Ube2e1, Plxnb2, Lifr, Tmem54, Nek6, Marchf3, Tmem39b, Vps25, Add3, Mycl, Alkbh2, Ipp, Inip, Xrcc5, Zfp729a, Smad5, Slc9a1, Slc20a1, Ercc4, Tsc2, Thap1, Nthl1,
Isy1, Zfp975, Spg7, Atp6v0a1, Cutc, Cox15, Steap1, Ppp1r10, Zwint, Vangl1, Faf1, Washc3, Scrt1, Cep120, Slc7a7, Erbin, Tmem40, Gmfb, Arhgdib, Zfp825, Rnf168, Hnrnph1, Ulk2, Ptpro, Xrra1,
Spcs2, Smim3, Scpep1, Lgalsl, Proser2, Gm46430, Ptp4a3, Ric8a, Ccser2, Bet1l, Ttc28, Tspyl4, Scrn3, Cirsr, Ang2, Tcte2, Israa, Afdn, Hectd2, Rab5b, Zfp871, Rhobtb2, Tapbp, Smpd3, Zswim4,
Usp2, Smdt1, Ten1, Hmox1, Acox1, Tfe3, Arhgef4, Cald1, Iqch, Aagab, Scgn, Ece1, Sufu, H2-T22, Gm6034, Cdh5, Plekhn1, Ldb3, Smim1, Ndufv2, Tacc2, Mdn1, Ccdc9b, Zfat, Hif1a,
Sltm, Hnrnpab, Zfp146, Mtln, Asap1, Serp1, Mast2, Fetub, Eif2a, Nfat5, Eif5a, Epc1, Ampd2, Hacd3, Adamts15, Rpl27, Patj, Stat3, Tubd1, Tbc1d7, Rps6kb1, Ints9, Hmbox1, Ciart, Ap2a2,
Mapt, Tnpo1, Spa17, Siae, Cnot2, Bahd1, Pigs, Nyx, Map2k2, Gas2, Fancf, Mrpl48, Copz1, Tmem86b, Tmc7, Sugct, Mplkip, Ccdc126, Vmn1r39, Nsa2, Lin52, Gfm2, Aldh6a1, Acsl1, Fam168b,
Sgk3, Mn1, Tpm2, R3hdm2, Flywch1, Ssbp4, Gnpda1, Serinc3, Med9, Hlcs, Xrcc1, Pinlyp, Dus1l, Sp2, M1ap, Mageb16, Tm7sf2, Rraga, Ppm1e, Maged1, Wrap53, Trp53, Thumpd2, Stard7, Farsa,
Tent4b, Lrrc10b, Wipi1, Mcl1, Ppp1r7, Pask, Wbp1l, Siah1a, Sec22b, Gtf2a1, Dip2a, Baz2a, Slc4a2, Lpo, Dtd1, Nfe2l1, Cdca2, Tmem170b, Gna13, Sbk1, Tubb3, Abhd4, Pnpo, Coq8b, Isoc2b,
Cts7, Atp5mc2, Ankrd12, Dnase2a, Impact, Stau2, Marchf6, Vgf, Diras2, Vps28, Ormdl3, Mmachc, Dtx2, Ccdc163, Nup50, Nup210l, Gcdh, Ube3c, Kras, Nsrp1, Akain1, Zfp932, H2bc14, Midn, Shc1,
Mdm2, Lrrc31, Tfpi, Sinhcaf, Zswim7, Ttc19, Epn3, Skil, Scyl3, Ly96, Gm2a, Camk2d, Gm14295, Cd1d1, Zfp106, Tmx2, Med19, Larp1, Josd2, Commd5, Pyroxd2, Arhgap24, Ythdf2, Pagr1a, Zbtb14,
Mtmr4, Kif3b, Ate1, Sumf1, Garnl3, Vmn1r33, Eif2b3, Arl8a, Pcif1, Srrm2, Abl1, Zfp947, Tmem147, Ppp4r2, Ankfy1, Zfand4, Pym1, Esrp2, Dimt1, Atp2a2, Rpl37a, Plin5, Frmpd1, As3mt, Fnbp1l,
Fam219a, Dyrk1a, Dnai1, Cox18, Zfp493, Dnajc12, Pura, Ak1, Lmna, Fbrsl1, Ttc1, Fbxl17, Cfap46, Nbas, Ip6k1, Tifa, Rpl8, Rnf170, Hook3, Tinf2, Mideas, Arhgap32, Rheb, Etv5, Dusp22,
Rfc5, Nbeal1, Jmy, 4833420G17Rik, Slc40a1, Gna12, Nars1, Echdc1, Polr3e, Map2k6, Lpin3, Herc4, Elapor1, Cyp2b23, Cfap276, Phyhipl, Xylt2, Ttc4, Triml2, Spag7, Lpar1, Acvr1b, Zfp759, Eef2, Taldo1,
Slc15a3, Map2k7, Crls1, Apoa2, Zfp51, Tcf4, Taf7, Angel1, Dop1b, Cnih4, Cplane2, Zfp429, Prob1, Lman1, Commd8, Sod1, Fbxl5, Bcl2l1, Or6c8, H6pd, Srgn, Trappc14, Khdc4, Gpat4, Gins3,
Mapre3, Fam168a, Dusp14, Spta1, Ephb3, Bms1, Ryr1, Lamp1, Eapp, Aspscr1, Zfp157, Vcp, Zfp1, Vapa, Ube2ql1, 2200002D01Rik, Mars1, Mfge8, E2f2, Ube4a, Ddx42, Ccdc47, Tom1l1, Srrm1, Olfm2,
Eef1g, Nme1, Gm14322, Snai1, Bcl10, Sptlc2, Aatf, Pla2g4a, Lars2, Itgam, Gsta4, Cxcl10, Evi5l, Zfp407, Hsd3b6, Fut8, Erdr1x, Trim12a, Tbcel, Gm5165, Eif5, Cd47, Khdrbs1, Zfp968, Zfp967,
Zfp966, Zfp948, Slc22a17, Clic5, Xpnpep1, Atp8b2, Utp4, Rpl32, Mynn, Derpc, Chtf8, Tsr1, Sgsm2, Mgat4c, Dctn4, Alg14, Tnp2, Srek1, Mocs3, Dpm1, 9430069I07Rik, Rbm28, Elovl2, Csdc2, Arsj,
Dse, Cxcl5, Asxl2, Zfp444, Wiz, Sqstm1, Phf21a, Srd5a1, Nsun2, Lrrc59, Gtf2h2, Cdk20, Synpo, Rab4b, Prkag3, Pdxk, Cox20, Cetn4, Bbs12, Cdc50a, Btaf1, Zfp931, Sars2, Myo7a, Mrps12,
Zfp516, Tdpoz3, Stx5a, Lrrfip2, Tex54, Mrps14, Naglu, Cysltr1, Tmem181a, Laptm4b, Cpeb2, Rbks, Gpat3, Babam2, Rbm45, Ing5, Cyth1, Pax9, Naa30, Kdm4b, Capn3, C3ar1, Pycr3, Hoxa5, BC005537,
Rab6a, Pdcd6ip, Mia3, Clpb, E2f4, Cdyl2, Ccdc91, Brd3os, Stat5b, Pwwp4c, Ap1ar, Ubap1, Plac8, Gadd45a, Urm1, Son, Pole3, Gart, Emc7, 4933430I17Rik, Reep3, Ccar1, Tacc1, Ndc80

Factor: Maff (Maf bZIP transcription factor F)
